# negative regulation of proteasomal ubiquitin-dependent protein catabolic process (GO:0032435)

Organism: Homo sapiens
Source: miEAA, GO Annotations indirect mature

microRNAs (616):
hsa-miR-491-5p, hsa-miR-6856-5p, hsa-miR-6750-5p, hsa-miR-4270, hsa-miR-548l, hsa-miR-4499, hsa-miR-6768-3p, hsa-miR-194-5p, hsa-miR-6716-5p, hsa-miR-548n, hsa-miR-548aa, hsa-miR-4701-3p, hsa-miR-548ac, hsa-miR-1238-5p, hsa-miR-1279, hsa-miR-28-5p, hsa-miR-4776-5p, hsa-miR-6826-3p, hsa-miR-5571-5p, hsa-miR-6833-5p, hsa-miR-4753-5p, hsa-miR-651-3p, hsa-miR-548ak, hsa-miR-4471, hsa-miR-1283,
hsa-miR-4441, hsa-miR-548d-5p, hsa-miR-26b-5p, hsa-miR-1224-5p, hsa-miR-580-3p, hsa-miR-6827-5p, hsa-miR-124-3p, hsa-miR-6794-5p, hsa-miR-548ad-3p, hsa-miR-133a-5p, hsa-miR-708-5p, hsa-miR-3619-3p, hsa-miR-6083, hsa-miR-6778-5p, hsa-miR-432-5p, hsa-miR-765, hsa-miR-6871-5p, hsa-miR-6848-3p, hsa-miR-548ad-5p, hsa-miR-4709-5p, hsa-miR-8052, hsa-miR-634, hsa-miR-4279, hsa-miR-503-5p, hsa-miR-30a-5p,
hsa-miR-1193, hsa-miR-3175, hsa-miR-4688, hsa-miR-4261, hsa-miR-4755-5p, hsa-miR-3151-3p, hsa-miR-30c-1-3p, hsa-miR-24-3p, hsa-miR-5003-5p, hsa-miR-32-3p, hsa-miR-920, hsa-miR-3940-5p, hsa-miR-548am-3p, hsa-miR-211-3p, hsa-miR-1226-5p, hsa-miR-548az-5p, hsa-miR-338-3p, hsa-miR-939-5p, hsa-miR-4652-5p, hsa-miR-4763-3p, hsa-miR-4260, hsa-miR-421, hsa-miR-885-5p, hsa-miR-6797-5p, hsa-miR-3689c,
hsa-miR-577, hsa-miR-3674, hsa-miR-34a-5p, hsa-miR-548bb-3p, hsa-miR-548aq-5p, hsa-miR-6825-5p, hsa-miR-3189-3p, hsa-miR-149-3p, hsa-miR-151a-3p, hsa-miR-507, hsa-miR-548au-5p, hsa-miR-766-3p, hsa-miR-6757-3p, hsa-miR-454-5p, hsa-miR-212-3p, hsa-miR-3150a-3p, hsa-miR-7113-5p, hsa-miR-424-3p, hsa-miR-5193, hsa-miR-6838-5p, hsa-miR-4722-5p, hsa-miR-548c-5p, hsa-miR-548w, hsa-miR-1470, hsa-miR-20b-5p,
hsa-miR-26a-5p, hsa-miR-4511, hsa-miR-4756-5p, hsa-miR-4298, hsa-miR-557, hsa-miR-3926, hsa-miR-1207-5p, hsa-miR-877-3p, hsa-miR-4283, hsa-miR-1285-3p, hsa-miR-6822-5p, hsa-miR-6849-3p, hsa-miR-6866-3p, hsa-miR-342-3p, hsa-miR-6736-5p, hsa-miR-548ab, hsa-miR-499b-3p, hsa-miR-6776-5p, hsa-miR-6843-3p, hsa-miR-3065-5p, hsa-miR-7106-5p, hsa-miR-4735-5p, hsa-miR-1321, hsa-miR-27b-3p, hsa-miR-548h-5p,
hsa-miR-3658, hsa-miR-1538, hsa-miR-548ah-5p, hsa-miR-485-3p, hsa-miR-5698, hsa-miR-4533, hsa-miR-6860, hsa-miR-548h-3p, hsa-miR-6887-5p, hsa-miR-4423-3p, hsa-miR-548a-5p, hsa-miR-9500, hsa-miR-6817-5p, hsa-miR-582-5p, hsa-miR-4433a-3p, hsa-miR-6870-5p, hsa-miR-4672, hsa-miR-101-3p, hsa-miR-3119, hsa-miR-3124-3p, hsa-miR-6768-5p, hsa-miR-922, hsa-miR-6763-5p, hsa-miR-4494, hsa-miR-8059,
hsa-miR-599, hsa-miR-194-3p, hsa-miR-373-3p, hsa-miR-1-5p, hsa-miR-5579-5p, hsa-miR-6780b-3p, hsa-miR-6774-3p, hsa-miR-6834-5p, hsa-miR-296-3p, hsa-miR-4749-5p, hsa-miR-200b-3p, hsa-miR-217-5p, hsa-miR-372-5p, hsa-miR-5694, hsa-miR-548o-5p, hsa-miR-6806-5p, hsa-miR-548j-5p, hsa-miR-4681, hsa-miR-5680, hsa-miR-3127-3p, hsa-miR-375-3p, hsa-miR-3619-5p, hsa-miR-127-3p, hsa-miR-4706, hsa-miR-513a-5p,
hsa-miR-6510-5p, hsa-miR-1228-3p, hsa-miR-6758-5p, hsa-miR-484, hsa-miR-1915-3p, hsa-miR-2054, hsa-miR-595, hsa-miR-521, hsa-miR-657, hsa-miR-1343-5p, hsa-miR-193b-3p, hsa-miR-6779-5p, hsa-miR-6090, hsa-miR-519e-3p, hsa-miR-4761-3p, hsa-miR-887-5p, hsa-miR-4649-3p, hsa-miR-548ae-5p, hsa-miR-6883-3p, hsa-miR-7151-3p, hsa-miR-548d-3p, hsa-miR-3934-5p, hsa-miR-6831-3p, hsa-miR-548y, hsa-miR-3675-5p,
hsa-miR-7160-5p, hsa-miR-18b-5p, hsa-miR-6512-5p, hsa-miR-4645-3p, hsa-miR-4530, hsa-miR-4775, hsa-miR-4767, hsa-miR-1302, hsa-miR-18a-5p, hsa-miR-520g-3p, hsa-miR-216b-3p, hsa-miR-30e-3p, hsa-miR-15a-5p, hsa-miR-5581-3p, hsa-miR-151a-5p, hsa-miR-6512-3p, hsa-miR-383-5p, hsa-miR-4726-3p, hsa-miR-4695-3p, hsa-miR-186-5p, hsa-miR-4524b-5p, hsa-miR-17-3p, hsa-miR-548an, hsa-miR-593-3p, hsa-miR-142-5p,
hsa-miR-4801, hsa-miR-345-3p, hsa-miR-1911-3p, hsa-miR-2392, hsa-miR-34c-3p, hsa-miR-3154, hsa-miR-1226-3p, hsa-miR-1262, hsa-miR-203a-3p, hsa-let-7a-2-3p, hsa-miR-548z, hsa-miR-4713-5p, hsa-miR-6720-5p, hsa-miR-2355-5p, hsa-miR-6790-3p, hsa-miR-3665, hsa-miR-3161, hsa-miR-1273h-5p, hsa-miR-6832-5p, hsa-miR-4428, hsa-miR-6842-3p, hsa-miR-365a-5p, hsa-miR-6781-5p, hsa-miR-4684-5p, hsa-miR-451b,
hsa-miR-4999-3p, hsa-miR-6840-3p, hsa-miR-6828-5p, hsa-miR-4446-5p, hsa-miR-890, hsa-miR-27a-3p, hsa-miR-6895-3p, hsa-miR-3689d, hsa-miR-4632-5p, hsa-miR-185-5p, hsa-miR-1909-3p, hsa-miR-17-5p, hsa-miR-559, hsa-miR-4772-5p, hsa-miR-3686, hsa-miR-548x-3p, hsa-miR-4667-3p, hsa-miR-335-5p, hsa-miR-513b-5p, hsa-miR-4522, hsa-miR-641, hsa-miR-4696, hsa-miR-320b, hsa-miR-6888-5p, hsa-miR-4300,
hsa-miR-583, hsa-miR-154-5p, hsa-miR-6788-5p, hsa-miR-3911, hsa-miR-548ae-3p, hsa-miR-548am-5p, hsa-miR-214-3p, hsa-miR-185-3p, hsa-miR-200c-3p, hsa-miR-7111-5p, hsa-miR-4751, hsa-let-7g-3p, hsa-miR-4716-3p, hsa-miR-219b-3p, hsa-miR-125b-5p, hsa-miR-132-3p, hsa-miR-424-5p, hsa-miR-6810-3p, hsa-miR-497-5p, hsa-miR-4421, hsa-miR-4489, hsa-miR-4790-3p, hsa-miR-92a-2-5p, hsa-miR-339-5p, hsa-miR-6878-3p,
hsa-miR-526b-3p, hsa-miR-196a-3p, hsa-miR-4737, hsa-miR-6801-3p, hsa-miR-19a-3p, hsa-miR-330-3p, hsa-miR-515-3p, hsa-miR-450b-5p, hsa-miR-4311, hsa-miR-2681-5p, hsa-miR-612, hsa-miR-105-5p, hsa-miR-1827, hsa-miR-646, hsa-miR-548aj-3p, hsa-miR-6131, hsa-miR-30c-5p, hsa-miR-6818-3p, hsa-miR-6134, hsa-miR-769-3p, hsa-miR-6785-5p, hsa-miR-222-3p, hsa-miR-6884-5p, hsa-miR-4469, hsa-miR-450a-2-3p,
hsa-miR-143-3p, hsa-miR-548c-3p, hsa-miR-6885-5p, hsa-miR-3679-3p, hsa-miR-6513-3p, hsa-let-7c-3p, hsa-miR-935, hsa-miR-6795-5p, hsa-miR-106b-5p, hsa-miR-6726-5p, hsa-miR-760, hsa-miR-623, hsa-miR-541-5p, hsa-miR-328-5p, hsa-miR-30c-2-3p, hsa-miR-3139, hsa-miR-6133, hsa-miR-365b-5p, hsa-miR-665, hsa-miR-548i, hsa-miR-302b-5p, hsa-miR-4745-3p, hsa-miR-6803-5p, hsa-miR-1275, hsa-miR-30b-3p,
hsa-miR-4731-3p, hsa-miR-128-3p, hsa-miR-548av-5p, hsa-miR-548ap-5p, hsa-miR-4537, hsa-miR-4507, hsa-miR-6079, hsa-miR-4457, hsa-miR-3202, hsa-miR-5004-5p, hsa-miR-5094, hsa-miR-6883-5p, hsa-miR-6754-5p, hsa-miR-544b, hsa-miR-4694-3p, hsa-miR-3173-3p, hsa-miR-6086, hsa-miR-937-5p, hsa-miR-4648, hsa-miR-658, hsa-miR-6879-5p, hsa-miR-4524a-5p, hsa-miR-3187-5p, hsa-miR-331-3p, hsa-miR-3153,
hsa-miR-195-5p, hsa-miR-1256, hsa-miR-4251, hsa-miR-511-5p, hsa-miR-6504-3p, hsa-miR-125b-2-3p, hsa-miR-3689b-3p, hsa-miR-4789-5p, hsa-miR-8054, hsa-miR-626, hsa-miR-6866-5p, hsa-miR-4769-3p, hsa-miR-5007-3p, hsa-miR-5591-5p, hsa-miR-548ar-5p, hsa-miR-4717-5p, hsa-miR-5093, hsa-miR-6808-5p, hsa-miR-548ah-3p, hsa-miR-377-5p, hsa-miR-616-5p, hsa-miR-107, hsa-miR-3622a-5p, hsa-miR-6776-3p, hsa-miR-204-3p,
hsa-miR-33a-3p, hsa-miR-6792-5p, hsa-miR-3689a-3p, hsa-miR-6857-3p, hsa-miR-4768-3p, hsa-miR-302d-5p, hsa-miR-125a-3p, hsa-miR-744-5p, hsa-miR-3144-5p, hsa-miR-4728-5p, hsa-miR-5572, hsa-miR-7850-5p, hsa-miR-4646-5p, hsa-miR-2276-3p, hsa-miR-155-5p, hsa-miR-4739, hsa-miR-640, hsa-miR-381-5p, hsa-miR-383-3p, hsa-miR-4306, hsa-miR-3185, hsa-miR-3116, hsa-miR-6891-5p, hsa-miR-4641, hsa-miR-3199,
hsa-miR-512-5p, hsa-miR-7109-5p, hsa-miR-940, hsa-miR-520h, hsa-miR-3664-5p, hsa-miR-455-3p, hsa-miR-4463, hsa-miR-1249-5p, hsa-miR-6872-3p, hsa-miR-93-5p, hsa-miR-511-3p, hsa-miR-4723-5p, hsa-miR-371b-5p, hsa-miR-647, hsa-miR-6893-5p, hsa-miR-4438, hsa-miR-6839-3p, hsa-miR-135b-3p, hsa-miR-548s, hsa-miR-5690, hsa-miR-548k, hsa-miR-625-5p, hsa-miR-6739-5p, hsa-miR-6867-3p, hsa-miR-505-3p,
hsa-miR-590-3p, hsa-miR-6722-3p, hsa-miR-6753-5p, hsa-miR-1976, hsa-miR-873-3p, hsa-miR-2861, hsa-miR-4777-3p, hsa-miR-6756-3p, hsa-miR-3617-5p, hsa-miR-539-3p, hsa-miR-92b-3p, hsa-miR-1247-5p, hsa-miR-190a-3p, hsa-miR-149-5p, hsa-miR-6830-3p, hsa-miR-4478, hsa-miR-1276, hsa-miR-5006-3p, hsa-miR-3190-3p, hsa-miR-6743-5p, hsa-miR-204-5p, hsa-miR-627-5p, hsa-miR-4271, hsa-miR-3613-3p, hsa-miR-378a-5p,
hsa-miR-3680-3p, hsa-miR-6873-5p, hsa-miR-629-3p, hsa-miR-587, hsa-miR-4710, hsa-miR-4644, hsa-miR-3179, hsa-miR-526b-5p, hsa-miR-5582-5p, hsa-miR-3942-5p, hsa-miR-33b-3p, hsa-miR-548t-5p, hsa-miR-486-3p, hsa-miR-371a-5p, hsa-miR-1233-5p, hsa-miR-19b-3p, hsa-miR-15b-5p, hsa-miR-6799-5p, hsa-miR-3191-3p, hsa-miR-661, hsa-miR-3714, hsa-miR-6888-3p, hsa-miR-5189-5p, hsa-miR-6732-3p, hsa-miR-6736-3p,
hsa-miR-4771, hsa-miR-4703-5p, hsa-miR-3190-5p, hsa-miR-3120-5p, hsa-miR-21-5p, hsa-miR-4487, hsa-miR-5590-3p, hsa-miR-370-3p, hsa-miR-6078, hsa-miR-6877-5p, hsa-miR-187-3p, hsa-miR-6734-5p, hsa-miR-764, hsa-miR-4747-3p, hsa-miR-4636, hsa-miR-129-5p, hsa-miR-5699-3p, hsa-miR-761, hsa-miR-5584-5p, hsa-miR-150-3p, hsa-miR-939-3p, hsa-miR-218-5p, hsa-miR-138-5p, hsa-miR-4665-5p, hsa-miR-498-5p,
hsa-miR-548ap-3p, hsa-miR-6515-3p, hsa-miR-93-3p, hsa-miR-660-3p, hsa-miR-1-3p, hsa-miR-128-1-5p, hsa-miR-95-5p, hsa-miR-6733-5p, hsa-miR-6721-5p, hsa-miR-548bb-5p, hsa-miR-1292-5p, hsa-miR-548as-5p, hsa-miR-1263, hsa-miR-5197-3p, hsa-miR-188-5p, hsa-miR-9-5p, hsa-miR-708-3p, hsa-let-7b-5p, hsa-miR-671-5p, hsa-miR-4742-5p, hsa-miR-10a-5p, hsa-miR-3609, hsa-miR-5590-5p, hsa-miR-5702, hsa-miR-7843-5p,
hsa-miR-6780a-5p, hsa-miR-4721, hsa-miR-6876-3p, hsa-miR-92a-3p, hsa-miR-3672, hsa-miR-3929, hsa-miR-505-5p, hsa-miR-7162-3p, hsa-miR-4707-5p, hsa-miR-7977, hsa-miR-501-5p, hsa-miR-6499-3p, hsa-miR-10b-5p, hsa-miR-103a-3p, hsa-miR-548aq-3p, hsa-miR-502-5p, hsa-miR-128-2-5p, hsa-miR-3117-5p, hsa-miR-548t-3p, hsa-miR-6810-5p, hsa-miR-3616-3p, hsa-miR-6764-5p, hsa-miR-4780, hsa-miR-6821-3p, hsa-miR-6864-3p,
hsa-miR-1180-3p, hsa-miR-4733-3p, hsa-miR-7853-5p, hsa-miR-3156-5p, hsa-miR-3160-3p, hsa-miR-6735-5p, hsa-miR-200a-3p, hsa-miR-4287, hsa-miR-493-5p, hsa-miR-548b-5p, hsa-miR-6751-5p, hsa-miR-20a-5p, hsa-miR-125a-5p, hsa-miR-16-5p, hsa-miR-18a-3p, hsa-miR-211-5p, hsa-miR-373-5p, hsa-miR-4436b-3p, hsa-miR-519d-3p, hsa-miR-4539, hsa-miR-411-5p, hsa-miR-548ay-5p, hsa-miR-1322, hsa-miR-6798-5p, hsa-miR-106a-5p,
hsa-miR-141-3p, hsa-miR-8081, hsa-miR-944, hsa-miR-320a-3p, hsa-miR-219a-2-3p, hsa-miR-212-5p, hsa-miR-6893-3p, hsa-miR-4668-5p, hsa-miR-6832-3p, hsa-miR-629-5p, hsa-miR-6851-5p, hsa-miR-6778-3p, hsa-miR-485-5p, hsa-miR-548j-3p, hsa-miR-181d-5p, hsa-miR-615-3p
